# rhombomere 6 morphogenesis

Organism: Danio rerio
Source: Gene Ontology annotations
Aspect: biological process
Evidence codes: IMP mutant phenotype

The process in which the anatomical structure of rhombomere 6 is generated and organized. Rhombomeres are transverse segments of the developing rhombencephalon. Rhombomeres are lineage restricted, express different genes from one another, and adopt different developmental fates. Rhombomeres are numbered in an anterior to posterior order.

Genes annotated directly (1):
- hnf1ba (HNF1 homeobox Ba): acts upstream of or within, IMP PMID:18945197

Identifier: GO:0021667
Parent terms: is a rhombomere morphogenesis; part of rhombomere 6 development
